Disease: ectodermal dysplasia and immunodeficiency 1
Species: Rattus norvegicus
Database: Rat Genome Database disease ontology annotations
Description: An ectodermal dysplasia and immunodeficiency that is characterized by onset of recurrent severe infections due to immunodeficiency in early infancy or in the first years of life and that has material basis in hemizygous mutation in the IKK-gamma gene (IKBKG) on chromosome Xq28.
Identifier: DOID:0081078
Synonyms: anhidrotic ectodermal dysplasia with immunodeficiency, osteopetrosis, and lymphedema; EDAID1; OLEDAID; XHM-ED; X-linked hyper-IgM immunodeficiency with hypohidrotic ectodermal dysplasia
Parent terms: is a CD40 ligand deficiency; is a ectodermal dysplasia and immune deficiency; is a osteopetrosis; is a lymphedema
Evidence codes: ISO sequence orthology

Genes annotated directly (1):
- Ikbkg (inhibitor of nuclear factor kappa B kinase regulatory subunit gamma): ISO from OMIM; ISO from ClinVar PMID:15229184; ISO PMID:16333836
